# JUNB (JunB proto-oncogene, AP-1 transcription factor subunit)

Organism: Homo sapiens
Source: ChEA3 tissue library, cervix
Content: genes co-expressed with the factor in samples of this tissue

Co-expressed genes (300):
ZFPM1, BBC3, KB-226F1.4, LENG9, IER2, TNFRSF12A, AP5B1, TSSC4, CDT1, TRMT61A, ABHD17A, CIMAP1B, THOC6, PIM3, SOCS3, HCFC1R1, CTU2, PROB1, TAS1R3, MAMDC4, BCAR1, H2AC4, LSMEM2, CCDC78, TPRA1,
JMJD4, APRT, DUS1L, MYL5, PUSL1, NPW, H2AC25, RP11-216M21.1, NT5C, ANTKMT, NAPRT, AP5Z1, TBL3, RP11-216L13.21, PKMYT1, THAP7, SHARPIN, FBXL9P, SLC39A13, SLC25A47, HAGHL, H4C2, PEX11G, ID1, TEDC1,
DNASE1L2, LRFN4, POLR2J, NFKB2, NUBP2, TPRN, H3C8, TIGD5, FBXW5, E4F1, ARHGAP23P1, CAPN15, RP11-20I23.3, MAP3K11, LRRC14, RHOT2, EME2, TRAPPC14, GMPPB, KLHL17, PHB2, C8G, SLC49A3, GPR137, PLEKHF1,
C8orf82, ARMC7, CORO1B, H2BC8, TMEM150A, HDAC10, TOR4A, MCRIP2, METRN, MIDN, IER5L, SIGIRR, ABHD8, FAAP100, PMS2P2, TMC6, APBA3, C19orf25, SLC25A10, CORO7, PRAMENP, CTB-180A7.8, BRAT1, AMDHD2, SPHK1,
CHTF18, SLC26A1, GRIN3B, H4C5, PPP1R35, SLC33A2, PIGQ, FSCN2, CIAO3, HSF1, GTF2IP13, NOTUM, TMEM184A, SMIM29, SLC75A1, H2AC7, RNF225, SBNO2, RP11-452D2.2, GREP1, PAXX, GFUS, FASTKD4, ARFRP1, DCAF15,
RFNG, MVD, H2AC19, MIIP, SBF1, CRACR2B, H2AC12, LMF2, FUT7, SPHK2, NDUFA11, FASTK, GPT, PNKP, MIB2, GPS1, RNPEPL1, WDR24, RELT, SPSB3, AJM1, HES1, SIPA1, RP11-727F15.14, DYNLT4,
RANBP1, UBALD1, OPLAH, CYP2T1P, H2AC11, CTDSP1, NCAPH2, H2AC21, HPS6, SNRPGP18, FUOM, ABHD16B, H2AX, RPUSD1, H2AC20, SLC16A3, F12, IGFALS, C19orf67, IRF2BP1, YDJC, IL17C, HES4, TRAF4, ARRDC1,
TELO2, PNPLA2, PDLIM7, SPSB2, PHF1, CTC-398G3.1, PRAP1, PABPN1L, GLI4, FREY1, ZSWIM4, MAFG, MYADML2, H3C1, N4BP3, RHBDL1, CCDC154, ZNF598, PLEKHJ1, WDR18, SACK1G, STPG3, FAM53A, OVOL3, IFITM5,
RP11-822E23.6, ZC3H3, SSBP4, ADCK5, H4C8, RSPH6A, ZNF646, RP4-655L22.4, AC002310.13, PPP1R16A, H3C2, GALK1, WDR90, ASPSCR1, RP11-613E4.5, RP13-766D20.1, EGLN2, CASKIN2, PCNX3, MLST8, TIMM44, CIMIP2A, NTN3, SEMA3G, ATG4D,
MAPK12, LIME1, RAB26, TRBV14, PPP1R12C, RP1-34B20.21, GSG1L2, CHCHD2P3, ARMC5, GUK1, NAGS, NYAP1, CBARP, PLEKHG4, EGFL7, RP11-45M22.4, CATSPERQ, PRSS57, TSPAN4, CILP2, PEX16, RP11-1212A22.1, ATG2A, TONSL, CACTIN,
CAPN10, UAP1L1, H2AC17, BRICD5, JUND, APC2, BRD1, CD151, ABTB2, PRR25, EPOP, LRCH4, H3C15, H3C14, SMPD2, ZNHIT2, CCDC34P1, LINGO3, FZD9, H2AC14, HCFC1, PITPNM1, MUS81, BAIAP2, BRD2,
IFRD2, TENT5B, PISD, NDOR1, TIMM13, SLC7A5P1, CLIC3, TIMM29, RP11-762N20.1, DVL1, GADD45B, DGKQ, TEDC2, WDR74, H2AC13, MYBPC3, TAF1C, COX6CP7, AC083822.2, H4C14, OOSP1P1, DUS3L, RASSF7, COMTD1, SSR4P1
